GO term: regulation of resting membrane potential
Species: Bos taurus
Database: Gene Ontology annotations
Description: Any process that modulates the establishment or extent of a resting potential, the electrical charge across the plasma membrane, with the interior of the cell negative with respect to the exterior. The resting potential is the membrane potential of a cell that is not stimulated to be depolarized or hyperpolarized.
Identifier: GO:0060075
Synonyms: regulation of resting potential
Parent terms: is a regulation of membrane potential
Aspect: biological process
Evidence codes: IEA electronic annotation; ISS sequence or structural similarity

Genes annotated directly (4):
- CLCN2 (chloride voltage-gated channel 2): involved in, IEA
- KCNK1 (potassium two pore domain channel subfamily K member 1): involved in, ISS
- KCNK13 (potassium two pore domain channel subfamily K member 13): involved in, IEA
- KCNK9 (potassium two pore domain channel subfamily K member 9): involved in, IEA
